Organism: Mus musculus
Source: miEAA, MNDR mature

microRNAs (3):
mmu-miR-24-3p mmu-miR-34a-5p mmu-miR-210-3p

microRNA set: cholangiocarcinoma
